# maturity-onset diabetes of the young type 9

Organism: Caenorhabditis elegans
Source: Alliance of Genome Resources disease annotations
Evidence codes: IEA electronic annotation

A maturity-onset diabetes of the young that has material basis in heterozygous mutation in the PAX4 gene on chromosome 7q32.1.

Associated genes (1):
- vab-3 (Paired box protein 6 homolog): implicated via orthology, IEA based on PAX4 (Hsa)

Identifier: DOID:0111107
Synonyms: MODY9
Parent terms: is a maturity-onset diabetes of the young
